Organism: Homo sapiens
Source: miEAA, GO Annotations indirect mature (part 1 of 2)

microRNAs (2205):
hsa-let-7a-2-3p, hsa-let-7a-3p, hsa-let-7a-5p, hsa-let-7b-3p, hsa-let-7b-5p, hsa-let-7c-3p, hsa-let-7c-5p, hsa-let-7d-3p, hsa-let-7d-5p, hsa-let-7e-5p, hsa-let-7f-1-3p, hsa-let-7f-2-3p, hsa-let-7f-5p, hsa-let-7g-3p, hsa-let-7g-5p, hsa-let-7i-5p, hsa-miR-1-3p, hsa-miR-1-5p, hsa-miR-100-3p, hsa-miR-100-5p, hsa-miR-101-3p, hsa-miR-101-5p, hsa-miR-103a-2-5p, hsa-miR-103a-3p, hsa-miR-103b,
hsa-miR-105-5p, hsa-miR-106a-3p, hsa-miR-106a-5p, hsa-miR-106b-3p, hsa-miR-106b-5p, hsa-miR-107, hsa-miR-10a-5p, hsa-miR-10b-5p, hsa-miR-1178-3p, hsa-miR-1178-5p, hsa-miR-1179, hsa-miR-1180-3p, hsa-miR-1180-5p, hsa-miR-1182, hsa-miR-1183, hsa-miR-1184, hsa-miR-1185-1-3p, hsa-miR-1185-2-3p, hsa-miR-1185-5p, hsa-miR-1193, hsa-miR-1197, hsa-miR-1199-5p, hsa-miR-1200, hsa-miR-1202, hsa-miR-1203,
hsa-miR-1205, hsa-miR-1206, hsa-miR-1207-5p, hsa-miR-1208, hsa-miR-122-5p, hsa-miR-1224-3p, hsa-miR-1225-3p, hsa-miR-1225-5p, hsa-miR-1226-3p, hsa-miR-1226-5p, hsa-miR-1227-3p, hsa-miR-1227-5p, hsa-miR-1228-3p, hsa-miR-1228-5p, hsa-miR-1229-3p, hsa-miR-1229-5p, hsa-miR-122b-3p, hsa-miR-122b-5p, hsa-miR-1231, hsa-miR-1233-3p, hsa-miR-1233-5p, hsa-miR-1234-3p, hsa-miR-1236-3p, hsa-miR-1236-5p, hsa-miR-1237-3p,
hsa-miR-1237-5p, hsa-miR-1238-3p, hsa-miR-1238-5p, hsa-miR-124-3p, hsa-miR-124-5p, hsa-miR-1243, hsa-miR-1244, hsa-miR-1245a, hsa-miR-1245b-3p, hsa-miR-1245b-5p, hsa-miR-1246, hsa-miR-1247-3p, hsa-miR-1247-5p, hsa-miR-1248, hsa-miR-1249-5p, hsa-miR-1250-3p, hsa-miR-1251-3p, hsa-miR-1251-5p, hsa-miR-1252-3p, hsa-miR-1252-5p, hsa-miR-1253, hsa-miR-1255a, hsa-miR-1255b-5p, hsa-miR-1256, hsa-miR-1257,
hsa-miR-125a-3p, hsa-miR-125a-5p, hsa-miR-125b-1-3p, hsa-miR-125b-2-3p, hsa-miR-125b-5p, hsa-miR-126-5p, hsa-miR-1260a, hsa-miR-1260b, hsa-miR-1261, hsa-miR-1262, hsa-miR-1264, hsa-miR-1266-5p, hsa-miR-1267, hsa-miR-1268a, hsa-miR-1268b, hsa-miR-1269a, hsa-miR-1269b, hsa-miR-127-3p, hsa-miR-127-5p, hsa-miR-1270, hsa-miR-1271-3p, hsa-miR-1271-5p, hsa-miR-1272, hsa-miR-1273c, hsa-miR-1273h-5p,
hsa-miR-1275, hsa-miR-1276, hsa-miR-1277-5p, hsa-miR-1278, hsa-miR-1279, hsa-miR-128-1-5p, hsa-miR-128-2-5p, hsa-miR-128-3p, hsa-miR-1281, hsa-miR-1283, hsa-miR-1284, hsa-miR-1285-3p, hsa-miR-1286, hsa-miR-1287-5p, hsa-miR-1288-3p, hsa-miR-1288-5p, hsa-miR-1289, hsa-miR-129-1-3p, hsa-miR-129-2-3p, hsa-miR-129-5p, hsa-miR-1292-3p, hsa-miR-1293, hsa-miR-1294, hsa-miR-1295a, hsa-miR-1295b-5p,
hsa-miR-1296-3p, hsa-miR-1296-5p, hsa-miR-1297, hsa-miR-1298-5p, hsa-miR-1299, hsa-miR-1301-3p, hsa-miR-1301-5p, hsa-miR-1303, hsa-miR-1304-3p, hsa-miR-1304-5p, hsa-miR-1305, hsa-miR-1306-5p, hsa-miR-1307-3p, hsa-miR-130a-3p, hsa-miR-130a-5p, hsa-miR-130b-3p, hsa-miR-130b-5p, hsa-miR-132-3p, hsa-miR-1321, hsa-miR-1322, hsa-miR-1323, hsa-miR-1324, hsa-miR-133a-3p, hsa-miR-133b, hsa-miR-134-5p,
hsa-miR-1343-3p, hsa-miR-1343-5p, hsa-miR-135a-3p, hsa-miR-135a-5p, hsa-miR-135b-5p, hsa-miR-136-3p, hsa-miR-136-5p, hsa-miR-137-3p, hsa-miR-138-1-3p, hsa-miR-138-2-3p, hsa-miR-138-5p, hsa-miR-139-3p, hsa-miR-139-5p, hsa-miR-140-3p, hsa-miR-140-5p, hsa-miR-141-3p, hsa-miR-141-5p, hsa-miR-142-3p, hsa-miR-142-5p, hsa-miR-143-3p, hsa-miR-143-5p, hsa-miR-144-3p, hsa-miR-145-3p, hsa-miR-145-5p, hsa-miR-1468-3p,
hsa-miR-146a-3p, hsa-miR-146a-5p, hsa-miR-146b-3p, hsa-miR-146b-5p, hsa-miR-1470, hsa-miR-147a, hsa-miR-148a-3p, hsa-miR-148b-3p, hsa-miR-148b-5p, hsa-miR-149-3p, hsa-miR-149-5p, hsa-miR-150-3p, hsa-miR-150-5p, hsa-miR-151a-3p, hsa-miR-151a-5p, hsa-miR-151b, hsa-miR-152-3p, hsa-miR-152-5p, hsa-miR-153-3p, hsa-miR-153-5p, hsa-miR-1537-5p, hsa-miR-155-3p, hsa-miR-155-5p, hsa-miR-1587, hsa-miR-15a-3p,
hsa-miR-15a-5p, hsa-miR-15b-3p, hsa-miR-15b-5p, hsa-miR-16-1-3p, hsa-miR-16-2-3p, hsa-miR-16-5p, hsa-miR-17-3p, hsa-miR-17-5p, hsa-miR-181a-2-3p, hsa-miR-181a-5p, hsa-miR-181b-2-3p, hsa-miR-181b-3p, hsa-miR-181b-5p, hsa-miR-181c-3p, hsa-miR-181c-5p, hsa-miR-181d-3p, hsa-miR-181d-5p, hsa-miR-182-5p, hsa-miR-1825, hsa-miR-1827, hsa-miR-183-3p, hsa-miR-183-5p, hsa-miR-184, hsa-miR-185-3p, hsa-miR-185-5p,
hsa-miR-186-3p, hsa-miR-186-5p, hsa-miR-187-3p, hsa-miR-187-5p, hsa-miR-188-3p, hsa-miR-188-5p, hsa-miR-18a-3p, hsa-miR-18a-5p, hsa-miR-18b-3p, hsa-miR-18b-5p, hsa-miR-1908-3p, hsa-miR-1908-5p, hsa-miR-1909-3p, hsa-miR-1909-5p, hsa-miR-190a-3p, hsa-miR-191-3p, hsa-miR-191-5p, hsa-miR-1910-3p, hsa-miR-1910-5p, hsa-miR-1911-3p, hsa-miR-1912-3p, hsa-miR-1913, hsa-miR-1914-3p, hsa-miR-1914-5p, hsa-miR-1915-3p,
hsa-miR-1915-5p, hsa-miR-192-3p, hsa-miR-192-5p, hsa-miR-193a-3p, hsa-miR-193a-5p, hsa-miR-193b-3p, hsa-miR-193b-5p, hsa-miR-194-3p, hsa-miR-194-5p, hsa-miR-195-3p, hsa-miR-195-5p, hsa-miR-196a-3p, hsa-miR-196a-5p, hsa-miR-196b-3p, hsa-miR-196b-5p, hsa-miR-197-3p, hsa-miR-197-5p, hsa-miR-1972, hsa-miR-1976, hsa-miR-198, hsa-miR-199a-3p, hsa-miR-199a-5p, hsa-miR-199b-3p, hsa-miR-199b-5p, hsa-miR-19a-3p,
hsa-miR-19a-5p, hsa-miR-19b-1-5p, hsa-miR-19b-2-5p, hsa-miR-19b-3p, hsa-miR-200a-3p, hsa-miR-200a-5p, hsa-miR-200b-3p, hsa-miR-200b-5p, hsa-miR-200c-3p, hsa-miR-200c-5p, hsa-miR-202-3p, hsa-miR-202-5p, hsa-miR-203a-3p, hsa-miR-203a-5p, hsa-miR-203b-3p, hsa-miR-204-3p, hsa-miR-204-5p, hsa-miR-205-3p, hsa-miR-205-5p, hsa-miR-2052, hsa-miR-2054, hsa-miR-206, hsa-miR-208a-3p, hsa-miR-208a-5p, hsa-miR-208b-3p,
hsa-miR-208b-5p, hsa-miR-20a-3p, hsa-miR-20a-5p, hsa-miR-20b-5p, hsa-miR-21-3p, hsa-miR-21-5p, hsa-miR-210-3p, hsa-miR-210-5p, hsa-miR-211-3p, hsa-miR-211-5p, hsa-miR-2110, hsa-miR-2113, hsa-miR-2114-3p, hsa-miR-2114-5p, hsa-miR-2115-5p, hsa-miR-2116-3p, hsa-miR-2116-5p, hsa-miR-212-3p, hsa-miR-212-5p, hsa-miR-214-3p, hsa-miR-214-5p, hsa-miR-215-3p, hsa-miR-215-5p, hsa-miR-216a-3p, hsa-miR-216a-5p,
hsa-miR-216b-3p, hsa-miR-216b-5p, hsa-miR-217-5p, hsa-miR-218-5p, hsa-miR-219a-1-3p, hsa-miR-219a-2-3p, hsa-miR-219b-3p, hsa-miR-219b-5p, hsa-miR-22-3p, hsa-miR-22-5p, hsa-miR-221-3p, hsa-miR-221-5p, hsa-miR-222-3p, hsa-miR-222-5p, hsa-miR-223-3p, hsa-miR-223-5p, hsa-miR-224-3p, hsa-miR-224-5p, hsa-miR-2276-3p, hsa-miR-2276-5p, hsa-miR-2277-3p, hsa-miR-2277-5p, hsa-miR-2278, hsa-miR-2355-3p, hsa-miR-2355-5p,
hsa-miR-2392, hsa-miR-23a-3p, hsa-miR-23a-5p, hsa-miR-23b-3p, hsa-miR-23b-5p, hsa-miR-23c, hsa-miR-24-1-5p, hsa-miR-24-2-5p, hsa-miR-24-3p, hsa-miR-2467-3p, hsa-miR-2467-5p, hsa-miR-25-3p, hsa-miR-25-5p, hsa-miR-2681-3p, hsa-miR-2681-5p, hsa-miR-2682-3p, hsa-miR-2682-5p, hsa-miR-26a-1-3p, hsa-miR-26a-2-3p, hsa-miR-26a-5p, hsa-miR-26b-3p, hsa-miR-26b-5p, hsa-miR-27a-3p, hsa-miR-27a-5p, hsa-miR-27b-3p,
hsa-miR-28-3p, hsa-miR-28-5p, hsa-miR-2861, hsa-miR-296-3p, hsa-miR-296-5p, hsa-miR-297, hsa-miR-298, hsa-miR-299-3p, hsa-miR-299-5p, hsa-miR-29a-3p, hsa-miR-29a-5p, hsa-miR-29b-1-5p, hsa-miR-29b-2-5p, hsa-miR-29b-3p, hsa-miR-29c-3p, hsa-miR-300, hsa-miR-301a-3p, hsa-miR-301a-5p, hsa-miR-301b-3p, hsa-miR-301b-5p, hsa-miR-302a-3p, hsa-miR-302a-5p, hsa-miR-302b-3p, hsa-miR-302c-3p, hsa-miR-302c-5p,
hsa-miR-302d-3p, hsa-miR-302e, hsa-miR-302f, hsa-miR-3064-5p, hsa-miR-3065-5p, hsa-miR-3074-3p, hsa-miR-3074-5p, hsa-miR-30a-3p, hsa-miR-30a-5p, hsa-miR-30b-3p, hsa-miR-30b-5p, hsa-miR-30c-1-3p, hsa-miR-30c-2-3p, hsa-miR-30c-5p, hsa-miR-30d-3p, hsa-miR-30d-5p, hsa-miR-30e-3p, hsa-miR-30e-5p, hsa-miR-31-5p, hsa-miR-3115, hsa-miR-3116, hsa-miR-3117-5p, hsa-miR-3118, hsa-miR-3119, hsa-miR-3120-3p,
hsa-miR-3120-5p, hsa-miR-3121-3p, hsa-miR-3121-5p, hsa-miR-3122, hsa-miR-3123, hsa-miR-3124-3p, hsa-miR-3125, hsa-miR-3126-3p, hsa-miR-3126-5p, hsa-miR-3127-3p, hsa-miR-3127-5p, hsa-miR-3128, hsa-miR-3129-3p, hsa-miR-3129-5p, hsa-miR-3130-3p, hsa-miR-3130-5p, hsa-miR-3131, hsa-miR-3132, hsa-miR-3133, hsa-miR-3134, hsa-miR-3135a, hsa-miR-3135b, hsa-miR-3136-3p, hsa-miR-3136-5p, hsa-miR-3138,
hsa-miR-3139, hsa-miR-3140-3p, hsa-miR-3140-5p, hsa-miR-3141, hsa-miR-3142, hsa-miR-3143, hsa-miR-3144-5p, hsa-miR-3145-3p, hsa-miR-3145-5p, hsa-miR-3147, hsa-miR-3148, hsa-miR-3149, hsa-miR-3150a-3p, hsa-miR-3150a-5p, hsa-miR-3150b-3p, hsa-miR-3150b-5p, hsa-miR-3151-5p, hsa-miR-3152-5p, hsa-miR-3153, hsa-miR-3154, hsa-miR-3155a, hsa-miR-3155b, hsa-miR-3156-3p, hsa-miR-3157-3p, hsa-miR-3157-5p,
hsa-miR-3158-5p, hsa-miR-3159, hsa-miR-3160-3p, hsa-miR-3160-5p, hsa-miR-3161, hsa-miR-3162-3p, hsa-miR-3162-5p, hsa-miR-3163, hsa-miR-3164, hsa-miR-3165, hsa-miR-3167, hsa-miR-3169, hsa-miR-3170, hsa-miR-3173-3p, hsa-miR-3173-5p, hsa-miR-3174, hsa-miR-3175, hsa-miR-3176, hsa-miR-3177-5p, hsa-miR-3178, hsa-miR-3179, hsa-miR-3180, hsa-miR-3180-3p, hsa-miR-3180-5p, hsa-miR-3182,
hsa-miR-3183, hsa-miR-3184-3p, hsa-miR-3184-5p, hsa-miR-3185, hsa-miR-3186-3p, hsa-miR-3187-3p, hsa-miR-3187-5p, hsa-miR-3188, hsa-miR-3189-3p, hsa-miR-3189-5p, hsa-miR-3190-3p, hsa-miR-3190-5p, hsa-miR-3191-3p, hsa-miR-3191-5p, hsa-miR-3192-3p, hsa-miR-3192-5p, hsa-miR-3194-3p, hsa-miR-3194-5p, hsa-miR-3196, hsa-miR-3197, hsa-miR-3198, hsa-miR-3199, hsa-miR-32-3p, hsa-miR-32-5p, hsa-miR-3202,
hsa-miR-320a-3p, hsa-miR-320b, hsa-miR-320c, hsa-miR-320d, hsa-miR-320e, hsa-miR-323a-5p, hsa-miR-323b-3p, hsa-miR-323b-5p, hsa-miR-324-3p, hsa-miR-324-5p, hsa-miR-325, hsa-miR-326, hsa-miR-328-3p, hsa-miR-328-5p, hsa-miR-329-3p, hsa-miR-329-5p, hsa-miR-330-3p, hsa-miR-330-5p, hsa-miR-331-3p, hsa-miR-331-5p, hsa-miR-335-3p, hsa-miR-335-5p, hsa-miR-337-3p, hsa-miR-337-5p, hsa-miR-338-3p,
hsa-miR-338-5p, hsa-miR-339-5p, hsa-miR-33a-3p, hsa-miR-33a-5p, hsa-miR-33b-3p, hsa-miR-33b-5p, hsa-miR-340-3p, hsa-miR-340-5p, hsa-miR-342-3p, hsa-miR-342-5p, hsa-miR-345-3p, hsa-miR-345-5p, hsa-miR-346, hsa-miR-34a-3p, hsa-miR-34a-5p, hsa-miR-34b-3p, hsa-miR-34b-5p, hsa-miR-34c-3p, hsa-miR-34c-5p, hsa-miR-3529-3p, hsa-miR-3529-5p, hsa-miR-3606-3p, hsa-miR-3606-5p, hsa-miR-3609, hsa-miR-361-3p,
hsa-miR-361-5p, hsa-miR-3611, hsa-miR-3612, hsa-miR-3613-3p, hsa-miR-3614-3p, hsa-miR-3614-5p, hsa-miR-3615, hsa-miR-3616-3p, hsa-miR-3616-5p, hsa-miR-3617-3p, hsa-miR-3617-5p, hsa-miR-3619-3p, hsa-miR-3619-5p, hsa-miR-362-3p, hsa-miR-362-5p, hsa-miR-3620-3p, hsa-miR-3620-5p, hsa-miR-3621, hsa-miR-3622a-3p, hsa-miR-3622a-5p, hsa-miR-3622b-3p, hsa-miR-3622b-5p, hsa-miR-363-3p, hsa-miR-363-5p, hsa-miR-3646,
hsa-miR-3650, hsa-miR-3651, hsa-miR-3652, hsa-miR-3654, hsa-miR-3657, hsa-miR-3658, hsa-miR-3659, hsa-miR-365a-3p, hsa-miR-365a-5p, hsa-miR-365b-3p, hsa-miR-365b-5p, hsa-miR-3660, hsa-miR-3661, hsa-miR-3662, hsa-miR-3663-3p, hsa-miR-3663-5p, hsa-miR-3664-3p, hsa-miR-3664-5p, hsa-miR-3665, hsa-miR-3666, hsa-miR-3667-3p, hsa-miR-3667-5p, hsa-miR-3668, hsa-miR-367-3p, hsa-miR-367-5p,
hsa-miR-3670, hsa-miR-3671, hsa-miR-3672, hsa-miR-3674, hsa-miR-3675-3p, hsa-miR-3675-5p, hsa-miR-3677-5p, hsa-miR-3678-3p, hsa-miR-3679-3p, hsa-miR-3679-5p, hsa-miR-3680-3p, hsa-miR-3680-5p, hsa-miR-3681-3p, hsa-miR-3682-3p, hsa-miR-3683, hsa-miR-3685, hsa-miR-3688-3p, hsa-miR-3688-5p, hsa-miR-3689a-3p, hsa-miR-3689a-5p, hsa-miR-3689b-3p, hsa-miR-3689b-5p, hsa-miR-3689c, hsa-miR-3689d, hsa-miR-3689e,
hsa-miR-3689f, hsa-miR-369-3p, hsa-miR-369-5p, hsa-miR-3690, hsa-miR-3691-3p, hsa-miR-3692-3p, hsa-miR-3692-5p, hsa-miR-370-3p, hsa-miR-370-5p, hsa-miR-3713, hsa-miR-3714, hsa-miR-371a-3p, hsa-miR-371a-5p, hsa-miR-371b-3p, hsa-miR-371b-5p, hsa-miR-372-3p, hsa-miR-372-5p, hsa-miR-373-3p, hsa-miR-373-5p, hsa-miR-374a-3p, hsa-miR-374a-5p, hsa-miR-374b-3p, hsa-miR-374b-5p, hsa-miR-374c-3p, hsa-miR-374c-5p,
hsa-miR-375-3p, hsa-miR-376a-2-5p, hsa-miR-376a-3p, hsa-miR-376a-5p, hsa-miR-376b-3p, hsa-miR-376c-3p, hsa-miR-377-3p, hsa-miR-377-5p, hsa-miR-378a-3p, hsa-miR-378a-5p, hsa-miR-378b, hsa-miR-378c, hsa-miR-378d, hsa-miR-378e, hsa-miR-378f, hsa-miR-378g, hsa-miR-378h, hsa-miR-378i, hsa-miR-378j, hsa-miR-379-3p, hsa-miR-379-5p, hsa-miR-380-3p, hsa-miR-381-3p, hsa-miR-381-5p, hsa-miR-382-5p,
hsa-miR-383-3p, hsa-miR-383-5p, hsa-miR-384, hsa-miR-3907, hsa-miR-3908, hsa-miR-3909, hsa-miR-3910, hsa-miR-3911, hsa-miR-3912-3p, hsa-miR-3913-3p, hsa-miR-3913-5p, hsa-miR-3915, hsa-miR-3916, hsa-miR-3918, hsa-miR-3919, hsa-miR-3920, hsa-miR-3921, hsa-miR-3922-3p, hsa-miR-3924, hsa-miR-3925-3p, hsa-miR-3925-5p, hsa-miR-3926, hsa-miR-3927-3p, hsa-miR-3927-5p, hsa-miR-3928-3p,
hsa-miR-3929, hsa-miR-3934-3p, hsa-miR-3934-5p, hsa-miR-3935, hsa-miR-3937, hsa-miR-3938, hsa-miR-3940-3p, hsa-miR-3940-5p, hsa-miR-3941, hsa-miR-3942-3p, hsa-miR-3942-5p, hsa-miR-3944-5p, hsa-miR-3945, hsa-miR-3960, hsa-miR-3972, hsa-miR-3973, hsa-miR-3974, hsa-miR-3975, hsa-miR-3976, hsa-miR-3978, hsa-miR-409-3p, hsa-miR-409-5p, hsa-miR-410-3p, hsa-miR-410-5p, hsa-miR-411-3p,
hsa-miR-411-5p, hsa-miR-421, hsa-miR-422a, hsa-miR-423-3p, hsa-miR-423-5p, hsa-miR-424-5p, hsa-miR-425-3p, hsa-miR-425-5p, hsa-miR-4251, hsa-miR-4252, hsa-miR-4253, hsa-miR-4254, hsa-miR-4255, hsa-miR-4256, hsa-miR-4257, hsa-miR-4259, hsa-miR-4260, hsa-miR-4261, hsa-miR-4262, hsa-miR-4263, hsa-miR-4264, hsa-miR-4265, hsa-miR-4266, hsa-miR-4267, hsa-miR-4268,
hsa-miR-4269, hsa-miR-4270, hsa-miR-4271, hsa-miR-4272, hsa-miR-4273, hsa-miR-4274, hsa-miR-4275, hsa-miR-4276, hsa-miR-4277, hsa-miR-4279, hsa-miR-4280, hsa-miR-4281, hsa-miR-4282, hsa-miR-4283, hsa-miR-4284, hsa-miR-4285, hsa-miR-4286, hsa-miR-4287, hsa-miR-4288, hsa-miR-4289, hsa-miR-429, hsa-miR-4290, hsa-miR-4291, hsa-miR-4293, hsa-miR-4294,
hsa-miR-4295, hsa-miR-4296, hsa-miR-4300, hsa-miR-4301, hsa-miR-4302, hsa-miR-4303, hsa-miR-4304, hsa-miR-4306, hsa-miR-4307, hsa-miR-4309, hsa-miR-431-3p, hsa-miR-431-5p, hsa-miR-4310, hsa-miR-4311, hsa-miR-4312, hsa-miR-4313, hsa-miR-4314, hsa-miR-4316, hsa-miR-4318, hsa-miR-4319, hsa-miR-432-3p, hsa-miR-432-5p, hsa-miR-4321, hsa-miR-4322, hsa-miR-4324,
hsa-miR-4325, hsa-miR-4326, hsa-miR-4327, hsa-miR-4328, hsa-miR-4329, hsa-miR-433-3p, hsa-miR-433-5p, hsa-miR-4330, hsa-miR-4418, hsa-miR-4420, hsa-miR-4421, hsa-miR-4423-3p, hsa-miR-4423-5p, hsa-miR-4424, hsa-miR-4425, hsa-miR-4426, hsa-miR-4427, hsa-miR-4428, hsa-miR-4429, hsa-miR-4430, hsa-miR-4432, hsa-miR-4433a-3p, hsa-miR-4433a-5p, hsa-miR-4433b-3p, hsa-miR-4433b-5p,
hsa-miR-4434, hsa-miR-4435, hsa-miR-4436a, hsa-miR-4436b-3p, hsa-miR-4436b-5p, hsa-miR-4438, hsa-miR-4439, hsa-miR-4441, hsa-miR-4442, hsa-miR-4443, hsa-miR-4444, hsa-miR-4445-5p, hsa-miR-4446-3p, hsa-miR-4446-5p, hsa-miR-4447, hsa-miR-4448, hsa-miR-4449, hsa-miR-4450, hsa-miR-4451, hsa-miR-4452, hsa-miR-4453, hsa-miR-4455, hsa-miR-4456, hsa-miR-4457, hsa-miR-4458,
hsa-miR-4460, hsa-miR-4462, hsa-miR-4463, hsa-miR-4464, hsa-miR-4465, hsa-miR-4466, hsa-miR-4467, hsa-miR-4468, hsa-miR-4469, hsa-miR-4470, hsa-miR-4471, hsa-miR-4472, hsa-miR-4473, hsa-miR-4474-3p, hsa-miR-4474-5p, hsa-miR-4475, hsa-miR-4476, hsa-miR-4477a, hsa-miR-4477b, hsa-miR-4478, hsa-miR-4479, hsa-miR-448, hsa-miR-4480, hsa-miR-4481, hsa-miR-4482-3p,
hsa-miR-4482-5p, hsa-miR-4483, hsa-miR-4484, hsa-miR-4485-5p, hsa-miR-4486, hsa-miR-4487, hsa-miR-4488, hsa-miR-4489, hsa-miR-4491, hsa-miR-4492, hsa-miR-4493, hsa-miR-4494, hsa-miR-4495, hsa-miR-4497, hsa-miR-4498, hsa-miR-4499, hsa-miR-449a, hsa-miR-449b-3p, hsa-miR-449b-5p, hsa-miR-449c-5p, hsa-miR-4500, hsa-miR-4501, hsa-miR-4502, hsa-miR-4503, hsa-miR-4504,
hsa-miR-4505, hsa-miR-4506, hsa-miR-4507, hsa-miR-4508, hsa-miR-4509, hsa-miR-450a-1-3p, hsa-miR-450a-2-3p, hsa-miR-450b-3p, hsa-miR-450b-5p, hsa-miR-4510, hsa-miR-4511, hsa-miR-4512, hsa-miR-4513, hsa-miR-4514, hsa-miR-4515, hsa-miR-4516, hsa-miR-4517, hsa-miR-4518, hsa-miR-4519, hsa-miR-451b, hsa-miR-452-3p, hsa-miR-452-5p, hsa-miR-4520-2-3p, hsa-miR-4520-3p, hsa-miR-4521,
hsa-miR-4522, hsa-miR-4523, hsa-miR-4524a-3p, hsa-miR-4524a-5p, hsa-miR-4524b-3p, hsa-miR-4524b-5p, hsa-miR-4525, hsa-miR-4526, hsa-miR-4527, hsa-miR-4528, hsa-miR-4529-5p, hsa-miR-4530, hsa-miR-4531, hsa-miR-4533, hsa-miR-4534, hsa-miR-4536-5p, hsa-miR-4537, hsa-miR-4538, hsa-miR-454-3p, hsa-miR-454-5p, hsa-miR-455-3p, hsa-miR-455-5p, hsa-miR-4632-3p, hsa-miR-4632-5p, hsa-miR-4633-3p,
hsa-miR-4634, hsa-miR-4635, hsa-miR-4637, hsa-miR-4638-3p, hsa-miR-4638-5p, hsa-miR-4639-3p, hsa-miR-4640-3p, hsa-miR-4640-5p, hsa-miR-4641, hsa-miR-4642, hsa-miR-4643, hsa-miR-4644, hsa-miR-4645-3p, hsa-miR-4645-5p, hsa-miR-4646-3p, hsa-miR-4646-5p, hsa-miR-4647, hsa-miR-4648, hsa-miR-4649-3p, hsa-miR-4649-5p, hsa-miR-4650-3p, hsa-miR-4650-5p, hsa-miR-4651, hsa-miR-4652-3p, hsa-miR-4652-5p,
hsa-miR-4653-3p, hsa-miR-4653-5p, hsa-miR-4654, hsa-miR-4656, hsa-miR-4657, hsa-miR-4658, hsa-miR-4659a-3p, hsa-miR-4659b-3p, hsa-miR-4661-3p, hsa-miR-4662a-3p, hsa-miR-4662a-5p, hsa-miR-4662b, hsa-miR-4664-5p, hsa-miR-4665-3p, hsa-miR-4665-5p, hsa-miR-4666a-3p, hsa-miR-4666a-5p, hsa-miR-4666b, hsa-miR-4667-3p, hsa-miR-4667-5p, hsa-miR-4668-3p, hsa-miR-4668-5p, hsa-miR-4669, hsa-miR-4670-3p, hsa-miR-4671-3p,
hsa-miR-4671-5p, hsa-miR-4672, hsa-miR-4673, hsa-miR-4675, hsa-miR-4676-3p, hsa-miR-4676-5p, hsa-miR-4677-3p, hsa-miR-4677-5p, hsa-miR-4678, hsa-miR-4679, hsa-miR-4680-3p, hsa-miR-4680-5p, hsa-miR-4681, hsa-miR-4682, hsa-miR-4683, hsa-miR-4684-3p, hsa-miR-4684-5p, hsa-miR-4685-3p, hsa-miR-4685-5p, hsa-miR-4686, hsa-miR-4687-3p, hsa-miR-4687-5p, hsa-miR-4688, hsa-miR-4689, hsa-miR-4690-3p,
hsa-miR-4690-5p, hsa-miR-4691-3p, hsa-miR-4691-5p, hsa-miR-4692, hsa-miR-4693-3p, hsa-miR-4693-5p, hsa-miR-4694-3p, hsa-miR-4694-5p, hsa-miR-4695-5p, hsa-miR-4696, hsa-miR-4697-3p, hsa-miR-4697-5p, hsa-miR-4698, hsa-miR-4699-3p, hsa-miR-4699-5p, hsa-miR-4700-3p, hsa-miR-4700-5p, hsa-miR-4701-3p, hsa-miR-4701-5p, hsa-miR-4703-5p, hsa-miR-4704-3p, hsa-miR-4704-5p, hsa-miR-4705, hsa-miR-4706, hsa-miR-4707-3p,
hsa-miR-4708-3p, hsa-miR-4708-5p, hsa-miR-4709-3p, hsa-miR-4709-5p, hsa-miR-4710, hsa-miR-4711-3p, hsa-miR-4711-5p, hsa-miR-4713-5p, hsa-miR-4714-3p, hsa-miR-4714-5p, hsa-miR-4715-3p, hsa-miR-4715-5p, hsa-miR-4716-3p, hsa-miR-4716-5p, hsa-miR-4717-3p, hsa-miR-4717-5p, hsa-miR-4718, hsa-miR-4719, hsa-miR-4720-3p, hsa-miR-4720-5p, hsa-miR-4721, hsa-miR-4722-3p, hsa-miR-4722-5p, hsa-miR-4723-3p, hsa-miR-4723-5p

microRNA set: nuclear body (GO:0016604)
